# olivopontocerebellar atrophy

Organism: Caenorhabditis elegans
Source: Alliance of Genome Resources disease annotations
Evidence codes: IEA electronic annotation

A neurodegenerative disease that is characterized by progressive cerebellar ataxia, leading to clumsiness in body movements, veering from midline when walking, wide-based stance, and falls without signs of paralysis or weakness and has material basis in expansion of CAG triplet repeats (glutamine) resulting in degeneration of neuron in the cerebellum, pons and inferior olives.

Associated genes (1):
- K04F10.1 (AXH domain-containing protein): implicated via orthology, IEA based on ATXN1 (Hsa)

Further genes annotated to more specific terms (5):
mca-1 tbp-1 mca-2 atx-2 mca-3

Identifier: DOID:14784
Synonyms: Dejerine Thomas syndrome; familial olivopontocerebellar atrophies; Familial Olivopontocerebellar Atrophy; Idiopathic Olivopontocerebellar Atrophies; Idiopathic Olivopontocerebellar Atrophy; Inherited Olivopontocerebellar Atrophies
Parent terms: is a neurodegenerative disease; is a multiple system atrophy; is a primary cerebellar degeneration
Child terms with annotated genes: spinocerebellar ataxia 2 (1); spinocerebellar ataxia 17 (1); X-linked spinocerebellar ataxia 1 (3)
